Gene set: Biosynthesis of unsaturated fatty acids
Species: Saccharomyces cerevisiae
Database: YeastEnrichr library KEGG 2019
Set type: genes taking part in a curated pathway

Genes (10):
ELO1 ELO2 ELO3 IFA38 OLE1 PHS1 POT1 POX1 TES1 TSC13
